microRNA set: S100A14
Species: Homo sapiens
Database: miEAA, NPInter mature

microRNAs (1):
- hsa-miR-16-1-3p
